Organism: Homo sapiens
Source: Harmonizome dataset GeneRIF Biological Term Annotations
Set type: biological term
Association: gene-biological term associations from literature-supported statements describing functions of genes
Measurement: association by literature curation

Genes (33):
COCH, IL27, SDHD, CHM, SDHC, SERPINA1, HLA-DRB1, SDHAF1, TP63, RPE65, HNF1B, SDHA, MAPT, CD38, ALCAM, SDHAF2, HTR2A, PTH, NGB, HNF4A, PSEN1, CERS1, APOE, SDHB, RPGRIP1,
MYO7A, DNM2, ABCC8, EBI3, GUCA1A, MECP2, APP, MTTP

Gene set: decade
